# protein targeting to vacuole involved in autophagy (GO:0071211)

Organism: Homo sapiens
Source: miEAA, GO Annotations indirect mature

microRNAs (33):
hsa-miR-106b-5p, hsa-miR-1252-3p, hsa-miR-140-5p, hsa-miR-146a-5p, hsa-miR-146b-5p, hsa-miR-15a-5p, hsa-miR-15b-5p, hsa-miR-16-5p, hsa-miR-17-5p, hsa-miR-195-5p, hsa-miR-20a-5p, hsa-miR-20b-5p, hsa-miR-218-5p, hsa-miR-335-5p, hsa-miR-3925-5p, hsa-miR-3978, hsa-miR-423-5p, hsa-miR-424-5p, hsa-miR-4712-3p, hsa-miR-484, hsa-miR-497-5p, hsa-miR-5087, hsa-miR-5093, hsa-miR-519d-3p, hsa-miR-548e-5p,
hsa-miR-646, hsa-miR-7-5p, hsa-miR-7153-5p, hsa-miR-7161-3p, hsa-miR-8069, hsa-miR-8075, hsa-miR-877-5p, hsa-miR-93-5p
